Gene list: Secondary motor area, layer 6a
Species: Mus musculus (genes given as human orthologs)
Database: Harmonizome dataset Allen Brain Atlas Adult Mouse Brain Tissue Gene Expression Profiles
Set type: tissue
Association: gene-tissue associations by differential expression of gene across tissues
Measurement: gene expression by in situ hybridization

High expression (522):
GK5, TMEM45A, ANTXRL, GCFC2, ZNF43, UBE2E2, MRPL38, JADE3, SRPX, TNPO2, CFAP251, ABCB7, PCNP, POLR1F, TEX28, GRK6, ATP6V0C, GPR176, ASAP2, SPATA31F1, TYROBP, SMYD5, EPHB6, LACTB2, MTERF2,
CHN1, NUDT19, BABAM2, SAA2-SAA4, NCBP2, MYBPHL, MYL4, MPHOSPH9, DCLRE1C, TMEM74, MMP1, IMP4, TM4SF5, NOPCHAP1, TMEM151A, ZNF287, ADGRL1, PHRF1, VPS4B, MLF2, KIAA1549L, OSTN, TREML2, SNUPN, CADM2,
H1-3, ATP23, FANCD2OS, TRIM23, ZNF260, CENPI, OPA3, CTBS, MTR, ZDHHC24, ETF1, NOL4, SMIM7, ACVR1B, GIPC1, SGTB, UQCC4, LPCAT4, PTPN20, SUSD5, P3H2, DYRK2, BORCS6, ARPP19, DOC2A,
DENND4B, VPS13A, CCK, RAB39B, METTL9, RTN4RL2, GFRA2, CDKL3, ORC4, OR4E2, SLC30A8, ABCD2, VCL, PCNX2, CDH10, TRIM50, CETN1, DPY19L1, RGS13, NANOG, BMP8A, SLC19A3, ABCB6, KCTD13, IFT54,
FRRS1L, NCF4, CNGA1, PGAM5, TMEM63C, GINS1, CREG2, LIN7B, PPP3R1, NLRP3, TSPAN5, KRT80, CCL5, ZNF800, PER3, ASAP1, RAI1, SPRED3, VMO1, DKK3, UBE2L6, ITGAD, ADAM15, PRADC1, USF3,
MGST2, SLC50A1, ADAM18, C15orf40, BSN, MAP1LC3A, TBC1D24, DMAC1, TMEFF1, RAB33A, MMP17, HIVEP1, SCAMP5, DTWD2, CLK3, USP14, SNX13, PPME1, PTP4A1, CFAP90, UBQLN4, SV2B, PIP4K2C, CDK2AP2, YIPF1,
SLC16A7, IRF2, TRAK2, FBXO4, VWDE, CORO1B, HSPA4, FAM117B, RAD52, OR10J5, MLLT3, BRK1, CDK1, CLCN3, PRICKLE1, SCN1B, TMEM50A, TIMM21, DSG3, IRF4, GUCY1B1, ZNF143, HCFC2, TMED9, SREBF2,
GZF1, RANBP9, PIP4K2A, C1orf210, SUPT4H1, SLC39A10, JAG1, ZBTB43, PIK3R2, ATXN7L3, MYO3A, SULF2, ZDHHC16, PDPK1, TFEB, C6orf163, SMAP1, RAB6B, SEL1L, DIRAS2, SHLD1, ZNF296, SWSAP1, MSL3, OPLAH,
TEN1, SLC61A1, ELP5, TOGARAM1, SFXN3, CLCN2, FLRT1, CEND1, SHBG, THNSL2, TNNC1, DKKL1, OIP5, MED13L, SUB1, LDLRAD4, CYP27B1, USP12, TUBGCP6, SLC2A9, SMTNL1, TJP1, PPP3CB, ESF1, ZNF688,
TIMMDC1, CARNMT1, RAB1A, NLGN1, CYFIP2, NDST1, RAP1GAP2, CGAS, ROS1, TMEM200A, XKR9, KLF10, TRUB2, PPP1R21, IL11RA, MXD1, RPS6KA3, DACT1, CAND1, TPR, TBC1D25, NPLOC4, RNF114, MARS2, SERINC2,
GNB1, SELE, SEMA4B, HES2, CDIPT, PXMP4, CYP4F2, ZNF711, SLITRK1, MLYCD, STRN4, DIP2B, KRT16, MYO5A, WWC1, H3C15, ST6GAL2, CACNG3, SLC22A1, HTATIP2, CCDC175, VTI1A, ELP6, VIPR1, TADA3,
IL17RA, ARNT2, KCNH7, FAM234B, ZNF367, RTN3, TRIM32, GNRHR, NLRC3, OXR1, ODAM, XPNPEP1, FAM76A, ACTR6, FOXRED2, AP1S1, DDX20, ADGRF1, FAM131B, MEX3C, VPS51, ASPSCR1, KCNIP3, SCAI, KCTD17,
SLC2A6, COPS7A, KIAA0319, PCDHA6, SATB2, FGF4, SH3BGRL3, PURB, IGSF9B, CRYL1, DUSP7, TIMM23, TMEM238, TAS2R13, SH3YL1, CA13, RAB11FIP4, CAP2, SSBP3, BCLAF3, CFL1, KCNH6, NDUFC2, TIMM13, INTS15,
ATP6V0D1, TP53INP2, ZNF668, FHOD3, UGT1A6, KCNV1, LENG9, SSTR4, FCN1, OR56A4, ADSS2, C1orf50, CRKL, CD300LB, PCLO, SMYD3, RNF126, HOXC8, YBX2, DUSP3, GLI3, SPRY2, PRSS33, ATG4C, GADL1,
LTK, DUSP14, KBTBD4, BTBD10, DMGDH, SPOCK1, IER5L, KLHL20, MAPK11, RNF133, ADAMTS7, ATP6V1D, RPL27, PRKCB, GALNT9, CLN6, EVI5, G2E3, NCOR2, CDH11, OR4N5, ADCY2, ATP2B2, TECPR2, CSNK2A2,
TBC1D30, ITSN2, DNAH8, HSPBP1, SLC35E2B, CHGB, WNT10A, C11orf68, PNP, CASC3, SIM1, ARHGAP15, MRPL48, LOC100129520, LDHC, UBN1, HOXC9, HS3ST2, GCDH, CACNB4, YRDC, TMEM14A, PNPLA5, IER5, NAT2,
ART3, OPCML, FER, SORT1, INPPL1, GNL1, ATG16L1, DDX41, TTLL11, NUDT11, RAD18, BICDL1, NACC1, TEDC1, HKDC1, PIERCE1, OGA, CGGBP1, INTS14, TUT4, KCNK15, TTC9B, ATP10B, ITK, NPHP1,
CYP17A1, PPP2R2C, UNC5A, ADRA1A, CBX6, RO60, CD34, SLC25A16, SAP30BP, POLR1C, ENOPH1, FPR2, APBA2, TTC13, FCER1A, OR1Q1, FGFR1OP2, RABGAP1L, DPPA2, TP63, BANP, GMPR, TNFRSF11A, ALX4, KCNB2,
ARL16, CNRIP1, EPOP, ZNF365, CCDC87, ZNF408, CRBN, SS18L2, CAMKK2, ZSCAN5B, NRN1, LIN54, ZNF35, HIPK4, MIA3, GPATCH1, CCDC185, KATNIP, VAPA, NLN, LGALS3, NAALADL1, C17orf67, RIOX1, HGF,
RPTOR, STX6, AFAP1L1, CPNE8, PRDM15, LOC101928761, AHR, USP13, PGK1, MBIP, DOHH, NAPG, STAM, NT5C, SCUBE1, KCND1, TRMT10C, NSD3, OXSM, HERC4, LOXL4, ECD, RAP1GDS1, IBSP, KIAA1217,
PPP1R37, ADRB1, OSBPL2, BMP3, SAG, S1PR3, ZNF704, NT5C3A, FXYD7, POLR2H, GPAT2, ARPC3, ATP6V1F, DNAJC14, FBXW7, RPS19BP1, DNAJC13, ATP2A2, ANKRD27, SYN1, TECRL, SCN2A

Low expression (615):
DTNA, CNDP1, CDH17, NLRP5, TAS2R1, CFAP65, ZNF598, RCL1, CRYBG3, POU4F3, CCDC78, OR51A7, SERPINB2, EML6, SLC9A3, PRELP, SPON2, ZNF362, ZBBX, NUBPL, KRT25, ID4, FN1, SPMIP9, NR4A2,
QPRT, NUP43, CLDN10, KNL1, CLRN3, CFAP206, AOX1, MAGEB18, BIRC7, ATP4A, METTL22, CAV1, TMEM219, GFAP, ALOX5AP, GJA1, CST3, NRF1, IZUMO3, DIPK1C, KCNK13, RHOD, AGPAT2, GLUL, BTG1,
GFI1B, DNAH10, CDK20, ISLR, FBRS, SPINK8, CYSLTR1, FBLN1, KCNJ16, TXNRD2, MYO1F, PMCH, MEX3A, CATSPERB, ARMH1, SELENOP, ISOC1, REC8, LRRC1, PRSS37, NME8, LOC100507656, CALB2, IL1R1, CFI,
MCOLN3, RAD9B, APOE, ASTL, UGT2B28, KCNE2, CGRRF1, SPARC, GALNT1, PHKB, PARD3, AQP4, TMCO4, GPR108, SHMT2, RXRB, NUP155, LAT, SLC22A6, GRAP2, SFPQ, SDC2, AGFG2, SLC4A4, ERMAP,
COMMD5, MMP8, CLIC6, STPG4, PLXNC1, RHOG, COMMD8, VWA1, MMEL1, HOXD10, ITIH5, MBD5, SASS6, GBP2, PGM3, CNIH1, CRTAP, PLLP, GPR37L1, SLC18A1, CYSLTR2, KIF5B, NTS, TIMM50, VPREB3,
NEK3, FAM178B, PELI2, ARHGAP30, CHPT1, OLFML1, POU4F2, PCSK6, ANKRD65, SDC4, DBI, SLC6A11, SOX13, FASTKD4, YARS1, MED8, BCAN, CNPY1, PTPN18, FBLN5, SRPRA, GNRH1, FSHB, SLC17A2, CNTFR,
LIM2, AAMDC, GK, CLVS2, LMO1, IRGM, TACR3, A1CF, CUL7, SLC19A1, STMN4, COL11A1, KRT40, QKI, G6PC1, AIF1L, MGMT, BST1, CCDC137, UBE2C, CNTRL, FGB, PLAAT3, ARMH4, VWF,
ALDH9A1, MICU2, TMEM234, HOXD8, WNT1, EFS, ZHX1, SEMA3B, PRLR, OR4K2, MED31, GAS1, NECAB2, RCBTB2, SLC5A3, SLC22A16, TMPRSS6, IVD, APPL2, SLC6A9, PAX6, SEPHS1, SYTL3, IRF1, G3BP1,
PTGDS, TULP4, COL5A2, TRAM2, PDGFRB, SERINC5, MRPS28, CYTIP, PALM2AKAP2, SHISA2, PAPOLA, ELOC, SHH, ATP1A2, SLC41A3, POU2AF2, KRT26, DCDC2, SPRY1, MATN3, TNS2, DLX3, MCTP1, SHROOM1, IPO13,
LRRC8E, CIAO1, EPB41L5, RUFY4, TRAPPC2L, ZIC2, CCNA1, ATP1B2, ZNHIT6, YWHAZ, REC114, STAT3, GPR37, DGKK, UNC93A, ANKUB1, OR14J1, TXNIP, CREB5, BLMH, CTLA4, ITGB5, C5, SMARCA2, PLTP,
KATNA1, PNPLA2, NHERF2, NR2E3, ADGRG4, ACOXL, HDAC1, ZNF358, CDH5, TRIP4, FBXL21P, NCOA4, TPP1, SLC43A1, TRPM3, ACCS, SDR16C5, NFIL3, TTLL3, LMBR1L, KLHL25, CHRNA1, NGB, CARNS1, RPN2,
CLEC4G, ECEL1, IKZF1, ATP11A, PRR5L, RABEP2, OAZ2, CXCL10, LYZL1, INPP5F, COL9A3, P3H4, TMEM207, LRRC69, NMUR2, MOB3B, CLDN5, FGF21, SNX27, HIGD1B, CIDEB, UNC13D, RGS1, SLC29A1, APP,
NPR1, DMRT3, MRPL35, PIGP, KMT5C, IL10RB, ETS1, OGFOD3, PARVA, SLC39A12, ACSS3, MMP9, ATP1A4, EBF3, MAP2, TRPC4AP, CBLN3, LCP1, ANXA2, PLA2G7, UGT1A3, GJA5, PIF1, HOXD13, DNER,
LCK, TMEM205, ODAD2, GPHN, ATL3, RENBP, TARS1, PDK4, FGFR3, MSTO1, RCAN3, MYBBP1A, FAM219B, MNS1, NACA, OCLN, CD248, PEG10, CDKL4, LRRC42, CD81, A2M, ORC3, LGALS9B, JARID2,
ALDOC, RTEL1, NDUFV3, RETN, TNFSF13B, ESYT1, SEMA3D, PYCR3, ELMO3, RND3, PRDX6, CSDC2, VTN, S100A16, PRR5, ZNF750, HTR2B, TSHB, EEIG1, ZBTB14, PPCS, GJC3, OTOS, POFUT2, PRRG4,
SLC5A11, EPAS1, DEGS2, GEN1, DPYSL4, COL1A2, IL17RB, TSPAN9, LHX9, SMTN, CFAP141, LAMB2, PAK2, BTC, CELA1, JADE1, ARHGEF19, LMO2, ASB6, IGFBPL1, PCBP3, QPCT, LIMS1, COL9A1, SEZ6L2,
ADH1C, FCER1G, TFB1M, EFCAB11, DGKA, CLK2, NFYC, IL22RA1, ME2, FHIT, DENND5A, TNNI3K, TCIM, TRPT1, SLC16A6, SLC35D2, MED12, ALX1, CCL19, TEX12, NFKBIE, POU2F1, SLC25A24, DBP, DAAM2,
ZBTB20, SLC13A3, BTBD16, SLC36A4, PICALM, FZD5, HAUS8, CENPQ, AFF4, PLCH1, NDUFAF1, RAB27A, UCP2, CCL24, SPO11, SLC2A5, ABCC2, CACHD1, ANKRD35, PPP1R13B, SON, CCDC146, BTBD9, PDPN, CENPF,
GAL, OR6K2, TAF4B, CLCC1, KLHDC8A, NR1H3, USP54, RANBP10, RBM47, MYLK, FAM76B, IFNAR1, PTTG1IP, HPSE2, RAB19, DTX3, CARD9, STON1, UNG, OLIG1, MCM5, GLTP, TRAF3IP3, COPB2, DMC1,
ECHS1, MYL9, MDK, FRMD4A, IL2RB, FBXO17, RPS28, MRPL27, SLC26A6, CGNL1, USP51, SLC10A6, MEF2B, CCDC187, TMEM125, MRPL39, VCAM1, LGALS8, SH3BP1, FBXO5, ECE2, TEAD2, ALDH18A1, OR4Q3, SOX2,
PLEKHG2, DDX59, LIPE, PSAP, TMCC2, ART4, RPAP2, RHOQ, BARHL2, ADI1, NOP9, CBX3, AIMP2, ZP3, TNK1, C6orf15, LAP3, DPY19L4, ADCY4, LSMEM1, PLCD4, HBEGF, GTF2I, SLC35A3, RASSF2,
PACRGL, DLX2, PHGDH, OR4C45, RLIG1, SLAIN1, GNAS, ZNF521, TMC6, OR4D5, CDKN2D, ATAD2B, PATZ1, ABHD14B, GUCY2C, RIN2, ISG15, SOX10, GDPD2, CSTB, TMEM176A, SSC4D, SLC45A2, TMEM63A, C3,
LCN6, SERPING1, GKAP1, FGD5, PPWD1, DLL1, ANKRD29, SLC27A2, TIFAB, ERAP1, CD4, SLAMF9, NUAK2, MAPK12, GCKR, DES, RBP1, IL24, ABCB4, PCOLCE, HES7, TRAF2, HEPACAM, MGARP, BAIAP2L1,
RASSF7, ZFHX3, KIF23, HNRNPD, TM4SF4, LYRM9, GDF9, TMUB1, POU2AF1, NGDN, STEAP4, TPPP3, RANGAP1, SLC16A4, DNAJC16, RAB3IL1, PRUNE2, MCM9, MPPED2, PALLD, GLB1L3, SEMA4G, TRIM24, BBS2, ATP6V1C1,
PLP1, C1QL2, EIF2AK4, CDH22, LRAT, BUB1, PUM3, CREB3L3, CLEC12A, LRP5, P2RY6, BTN1A1, GPC6, IL33, S100A9
